Gene set: racemase and epimerase activity
Species: Homo sapiens
Database: Harmonizome dataset GO Molecular Function Annotations 2015
Description: Catalysis of a reaction that alters the configuration of one or more chiral centers in a molecule. (Gene Ontology, GO_0016854)
Link: http://amigo.geneontology.org/amigo/term/GO:0016854
Set type: molecular function

Genes (15):
- GNE (glucosamine (UDP-N-acetyl)-2-epimerase/N-acetylmannosamine kinase)
- FUOM (fucose mutarotase)
- AMACR (alpha-methylacyl-CoA racemase)
- RENBP (renin binding protein)
- RPEL1 (ribulose-5-phosphate-3-epimerase like 1)
- GALM (galactose mutarotase)
- GLCE (glucuronic acid epimerase)
- L3HYPDH (trans-L-3-hydroxyproline dehydratase)
- GALE (UDP-galactose-4-epimerase)
- DHRS9 (dehydrogenase/reductase 9)
- NAXE (NAD(P)HX epimerase)
- SRR (serine racemase)
- RPE (ribulose-5-phosphate-3-epimerase)
- DSE (dermatan sulfate epimerase)
- MCEE (methylmalonyl-CoA epimerase)
